Organism: Homo sapiens
Source: Harmonizome dataset DisGeNET Gene-Phenotype Associations
Set type: phenotype
Association: gene-phenotype associations curated from genetic association studies
Measurement: genetic association by data aggregation from genome-wide association and other genetic association studies

Genes (33):
SCYL1, PNKP, DKK1, MAPT, APP, AMN, TREX1, MED13L, TFG, CDK13, GJC2, PRKCG, PEX7, DYNC1H1, MPV17, IFRD1, PIK3R5, ATL3, DAB1, DHTKD1, MPZ, FLI1, PGM3, PDK3, SETX,
ELOVL5, RAB7A, PHYH, CBLIF, USP7, CUBN, ATXN7, MSTO1

Set: Hypesthesia
Link: https://www.disgenet.org/browser/0/1/0/C0020580
